Organism: Rattus norvegicus
Source: Rat Genome Database disease ontology annotations
Evidence codes: ISO sequence orthology

Genes annotated directly (1):
- Chek1 (checkpoint kinase 1): ISO from OMIM; ISO from ClinVar PMID:25741868

Disease: oocyte/zygote/embryo maturation arrest 21
An oocyte/zygote/embryo maturation arrest that is characterized by female infertility caused by zygote arrest due to pronuclei fusion failure and  that has material basis in heterozygous mutation in the CHEK1 gene on chromosome 11q24.2.
Identifier: DOID:0061323
Synonyms: CHEK1-related condition; OZEMA21
Parent terms: is a autosomal dominant disease; is a oocyte/zygote/embryo maturation arrest; is a Female Infertility
